# negative regulation of activation-induced cell death of T cells

Organism: Danio rerio
Source: Gene Ontology annotations
Aspect: biological process
Evidence codes: IBA biological aspect of ancestor

Any process that stops, prevents, or reduces the frequency, rate or extent of activation-induced cell death of T cells.

Genes annotated directly (1):
- tsc22d3 (TSC22 domain family, member 3): involved in, IBA

Identifier: GO:0070236
Synonyms: down regulation of activation-induced cell death of T cells; down-regulation of activation-induced cell death of T cells; downregulation of activation-induced cell death of T cells; negative regulation of activation-induced cell death of T lymphocytes; negative regulation of activation-induced cell death of T-cells; negative regulation of activation-induced cell death of T-lymphocytes
Parent terms: is a negative regulation of immune system process; is a negative regulation of T cell apoptotic process; is a regulation of activation-induced cell death of T cells
Regulates: negatively regulates activation-induced cell death of T cells
